Organism: Mus musculus
Source: TFLink, small- and large-scale evidence (part 2 of 4)

Targets, continued:
Duxf4, Dvl1, Dvl2, Dvl3, Dxo, Dynap, Dync1h1, Dync1i2, Dync1li1, Dync2h1, Dync2i1, Dynll1, Dynlrb1, Dynlrb2, Dynlt1, Dynlt2b, Dynlt4, Dyrk2, Dyrk3, Dyrk4, Dysf, Dytn, Dzank1, Dzip3, E030030I06Rik,
E130116L18Rik, E2f1, E2f2, E2f3, E2f4, E2f6, E2f7, E2f8, E4f1, Eaf1, Eaf2, Eapp, Ears2, Ebag9, Ebf2, Ebf4, Ebi3, Ebna1bp2, Ebp, Ebpl, Ecd, Ece1, Ece2, Ech1, Echdc1,
Echdc3, Echs1, Eci1, Eci2, Ecm1, Ecpas, Ecscr, Edaradd, Edc3, Edc4, Edem1, Edem2, Edem3, Edf1, Edn3, Ednra, Edrf1, Eea1, Eed, Eef1a1, Eef1akmt1, Eef1akmt2, Eef1akmt4, Eef1b2, Eef1d,
Eef1e1, Eef1g, Eef2, Eef2k, Eef2kmt, Eefsec, Eeig1, Eeig2, Efcab14, Efcab3, Efcab6, Efcab7, Efcc1, Efemp1, Efhd2, Efna2, Efnb2, Efnb3, Efr3a, Efs, Eftud2, Egf, Egfl7, Egflam, Egfr,
Egln2, Egr1, Egr3, Egr4, Ehbp1, Ehbp1l1, Ehd1, Ehd4, Ehf, Ehmt1, Ehmt2, Ei24, Eid1, Eid2, Eif1, Eif1a, Eif1ad, Eif1ad10, Eif1ad14, Eif1ad16, Eif1ax, Eif1b, Eif2a, Eif2ak1, Eif2ak2,
Eif2ak3, Eif2ak4, Eif2b1, Eif2b2, Eif2b3, Eif2b4, Eif2b5, Eif2d, Eif2s1, Eif3a, Eif3b, Eif3c, Eif3d, Eif3g, Eif3h, Eif3i, Eif3j1, Eif3l, Eif3m, Eif4a1, Eif4a2, Eif4a3, Eif4b, Eif4e, Eif4e2,
Eif4e3, Eif4ebp1, Eif4ebp2, Eif4enif1, Eif4g1, Eif4g2, Eif4g3, Eif4h, Eif5, Eif5b, Eif6, Eipr1, Elac1, Elac2, Elavl1, Elavl2, Elavl4, Elf1, Elf2, Elf3, Elf4, Elf5, Elfn1, Elk4, Ell,
Ell2, Elmo1, Elmo2, Elmod2, Eln, Eloa, Eloc, Elof1, Elovl1, Elovl3, Elovl6, Elp1, Elp2, Elp3, Elp5, Elp6, Emb, Emc1, Emc10, Emc3, Emc4, Emc7, Emc8, Emc9, Eme1,
Eme2, Emg1, Emid1, Emilin1, Emilin2, Eml3, Eml4, Eml6, Emp3, Emsy, Emx2, Enah, Endod1, Endou, Endov, Eng, Engase, Enho, Enkur, Eno1, Eno2, Eno4, Enoph1, Enox2, Enpp3,
Enpp4, Ensa, Entpd1, Entpd2, Entpd3, Entpd5, Entpd7, Entpd8, Entr1, Entrep2, Entrep3, Eny2, Eogt, Eomes, Ep300, Ep400, Epb41, Epb41l1, Epb41l2, Epb41l4b, Epb41l5, Epb42, Epc1, Epdr1, Epg5,
Epha10, Epha2, Epha3, Epha6, Epha7, Ephb2, Ephb3, Ephb4, Ephb6, Ephx1, Ephx2, Ephx3, Ephx4, Epm2a, Epm2aip1, Epn1, Epn3, Epo, Epor, Eprs1, Eps15, Eps15l1, Eps8, Eps8l1, Eps8l2,
Epyc, Eral1, Erbb2, Erbb3, Erbin, Erc1, Ercc1, Ercc3, Ercc4, Ercc5, Ercc6l, Ercc6l2, Erfe, Erg, Ergic1, Ergic2, Ergic3, Erh, Eri1, Eri2, Eri3, Erich1, Erich3, Erich4, Erich5,
Erlec1, Erlin1, Erlin2, Erln, Ermap, Ermp1, Ern1, Ero1a, Erp29, Erp44, Errfi1, Erv3, Esam, Esco1, Esco2, Esf1, Esp18, Espl1, Espn, Espnl, Esrp2, Esrra, Esrrg, Ess2, Esyt1,
Esyt2, Esyt3, Etaa1, Etf1, Etfa, Etfb, Etfrf1, Ethe1, Etl4, Etnk1, Etnk2, Etnppl, Ets1, Etv1, Etv2, Etv3, Etv5, Etv6, Eva1b, Eva1c, Evc, Evi2a, Evi2b, Evi5, Evi5l,
Ewsr1, Exd1, Exo1, Exo5, Exoc1, Exoc2, Exoc3, Exoc3l, Exoc3l2, Exoc4, Exoc5, Exoc6, Exoc6b, Exoc7, Exoc8, Exosc1, Exosc2, Exosc3, Exosc4, Exosc5, Exosc7, Exosc8, Exosc9, Exph5, Ext1,
Ext2, Extl2, Extl3, Eya1, Eya2, Ezh1, Ezh2, Ezr, F10, F11r, F13a1, F2r, F2rl3, F5, F8, F830045P16Rik, F930017D23Rik, Fa2h, Faah, Faap20, Fads2, Faf1, Faf2, Fah, Fahd1,
Fahd2a, Faim, Fam107a, Fam107b, Fam110a, Fam110b, Fam110d, Fam111a, Fam114a1, Fam114a2, Fam117a, Fam117b, Fam120a, Fam120b, Fam124b, Fam131a, Fam133b, Fam135b, Fam13a, Fam13b, Fam149a, Fam149b, Fam151a, Fam151b, Fam161a,
Fam161b, Fam162a, Fam167a, Fam168a, Fam168b, Fam169a, Fam169b, Fam174c, Fam178b, Fam181b, Fam184a, Fam184b, Fam185a, Fam187b, Fam193a, Fam199x, Fam20b, Fam20c, Fam216a, Fam216b, Fam217a, Fam219a, Fam219b, Fam220a, Fam221a,
Fam222a, Fam222b, Fam227a, Fam227b, Fam229a, Fam229b, Fam234b, Fam237b, Fam241a, Fam243, Fam32a, Fam3a, Fam3b, Fam3c, Fam43a, Fam43b, Fam47e, Fam50a, Fam53a, Fam53b, Fam53c, Fam72a, Fam76a, Fam76b, Fam78a,
Fam81a, Fam89b, Fam91a1, Fam98a, Fam98c, Fan1, Fanca, Fancc, Fancd2, Fance, Fancf, Fancg, Fanci, Fancl, Far1, Farp1, Farsa, Farsb, Fasn, Fastk, Fastkd1, Fastkd3, Fastkd5, Fat2, Fau,
Fbf1, Fbh1, Fbl, Fblim1, Fbll1, Fbln7, Fbrsl1, Fbxl12, Fbxl13, Fbxl14, Fbxl15, Fbxl17, Fbxl18, Fbxl19, Fbxl2, Fbxl21, Fbxl22, Fbxl3, Fbxl5, Fbxl6, Fbxl7, Fbxl8, Fbxl9, Fbxo11, Fbxo16,
Fbxo2, Fbxo21, Fbxo22, Fbxo24, Fbxo27, Fbxo28, Fbxo3, Fbxo30, Fbxo31, Fbxo32, Fbxo33, Fbxo34, Fbxo36, Fbxo38, Fbxo39, Fbxo4, Fbxo40, Fbxo42, Fbxo44, Fbxo45, Fbxo46, Fbxo48, Fbxo5, Fbxo7, Fbxo9,
Fbxw11, Fbxw13, Fbxw17, Fbxw2, Fbxw26, Fbxw4, Fbxw5, Fbxw7, Fbxw8, Fbxw9, Fcer1g, Fcf1, Fcgr1, Fcgr3, Fcho1, Fcho2, Fchsd1, Fcna, Fcor, Fcrl1, Fcrl2, Fcrlb, Fdft1, Fdps, Fdx1,
Fdx2, Fdxacb1, Fdxr, Fech, Fem1a, Fem1al, Fem1b, Fem1c, Fer, Fer1l5, Fer1l6, Fermt2, Fermt3, Ferry3, Fes, Fev, Fez1, Fez2, Fgd1, Fgd2, Fgd3, Fgd4, Fgd5, Fgd6, Fgf15,
Fgf17, Fgf18, Fgf2, Fgf22, Fgf3, Fgf8, Fgf9, Fgfr1, Fgfr1op2, Fgfr2, Fgfr3, Fgfrl1, Fggy, Fgr, Fh1, Fhad1, Fhdc1, Fhip1a, Fhip1b, Fhip2a, Fhip2b, Fhit, Fhl2, Fhl3, Fhod3,
Fibp, Ficd, Figla, Fignl1, Filip1l, Fip1l1, Fis1, Fitm2, Fkbp10, Fkbp14, Fkbp15, Fkbp1a, Fkbp1b, Fkbp2, Fkbp3, Fkbp5, Fkbp7, Fkbp8, Fkrp, Flacc1, Flcn, Fli1, Flii, Flna, Flnb,
Flot1, Flot2, Flt3l, Flvcr1, Flywch1, Flywch2, Fmc1, Fmn2, Fmnl1, Fmnl2, Fmnl3, Fmo1, Fmo2, Fn1, Fn3k, Fnbp1, Fnbp1l, Fnbp4, Fndc3a, Fndc3b, Fndc4, Fndc8, Fndc9, Fnip1, Fnip2,
Fntb, Focad, Folr2, Fos, Fosb, Fosl2, Foxa1, Foxa3, Foxd4, Foxj2, Foxj3, Foxk1, Foxk2, Foxl1, Foxm1, Foxn2, Foxn3, Foxp1, Foxp2, Foxr1, Foxred1, Foxred2, Foxs1, Fpgs, Fpgt,
Fra10ac1, Fras1, Frat1, Frat2, Frem1, Frem2, Frem3, Frg2f1, Frk, Frmd4a, Frmd4b, Frmd5, Frmd6, Frmd8, Frrs1, Frrs1l, Frs2, Frs3, Fry, Fryl, Frzb, Fscn1, Fsip2, Fstl1, Fstl3,
Fstl5, Ftdc1, Ftdc2, Fth1, Ftl1, Fto, Ftsj3, Fubp1, Fubp3, Fuca1, Fundc2, Fuom, Furin, Fus, Fut7, Fv1, Fxn, Fxr1, Fxr2, Fxyd1, Fxyd3, Fxyd5, Fxyd7, Fyb1, Fyb2,
Fyco1, Fyn, Fzd1, Fzd3, Fzd5, Fzd7, Fzd8, Fzd9, Fzr1, G2e3, G3bp1, G3bp2, G430095P16Rik, G6pc3, G6pd2, Gaa, Gabarap, Gabarapl2, Gabbr1, Gabpa, Gabpb1, Gabpb2, Gabrp, Gabrr2, Gabrr3,
Gad1, Gadd45a, Gadd45b, Gadd45g, Gadl1, Gak, Galc, Gale, Galk1, Galk2, Galns, Galnt1, Galnt10, Galnt11, Galnt12, Galnt2, Galnt6, Galnt7, Galnt9, Galntl5, Galr3, Galt, Gan, Ganab, Gapdh,
Gapvd1, Gar1, Garem1, Garin2, Garin4, Garin5a, Garnl3, Garre1, Gars1, Gart, Gas1, Gas2, Gas2l1, Gas2l3, Gas6, Gas7, Gata1, Gata2, Gata3, Gata3os, Gata4, Gatad1, Gatad2a, Gatb, Gatc,
Gatd1, Gatd3a, Gatm, Gba1, Gba2, Gbe1, Gbf1, Gbgt1, Gbp11, Gbp2, Gbp4, Gbp5, Gbx2, Gca, Gcat, Gcc1, Gcc2, Gcdh, Gcfc2, Gch1, Gchfr, Gck, Gckr, Gclc, Gclm,
Gcn1, Gcnt1, Gcnt4, Gcsam, Gcsh, Gda, Gdap2, Gde1, Gdf6, Gdf9, Gdi1, Gdi2, Gdpd2, Gdpd5, Gdpgp1, Gem, Gemin2, Gemin4, Gemin7, Gen1, Get4, Gfap, Gfer, Gfi1b, Gfm1,
Gfm2, Gfod1, Gfpt1, Gfpt2, Gfra2, Gfra3, Gfra4, Gga1, Gga2, Gga3, Ggact, Ggct, Ggcx, Ggnbp1, Ggnbp2, Ggps1, Ggt1, Ggt7, Ggta1, Ghdc, Ghitm, Ghr, Ghrh, Gid4, Gid8,
Gigyf2, Gimap1, Gimap5, Gimap6, Gimap9, Gin1, Ginm1, Gins1, Gins2, Gins3, Gins4, Gip, Gipc1, Gipc2, Gipr, Git2, Gja4, Gja8, Gjb3, Gk, Gk5, Gkap1, Gkn1, Gkn3, Glb1,
Glb1l, Glb1l2, Glcci1, Glce, Gle1, Glg1, Gli2, Glipr1, Glipr1l2, Glipr2, Glis2, Glis3, Glmp, Glo1, Glod4, Glod5, Glp2r, Glra1, Glrp1, Glrx2, Glrx3, Glrx5, Gls, Gls2, Glt8d1,
Glt8d2, Gltp, Gltpd2, Glud1, Glul, Glyr1, Gm10160, Gm10190, Gm10267, Gm10295, Gm10306, Gm10382, Gm10392, Gm10509, Gm10521, Gm10643, Gm10644, Gm10654, Gm10699, Gm10715, Gm10717, Gm10718, Gm10719, Gm10720, Gm10722,
Gm10797, Gm10800, Gm10801, Gm10840, Gm10842, Gm10912, Gm10941, Gm10959, Gm10964, Gm11168, Gm11175, Gm1123, Gm11939, Gm11992, Gm12258, Gm128, Gm13539, Gm13547, Gm136, Gm14137, Gm14190, Gm14214, Gm14401, Gm14548, Gm14862,
Gm15557, Gm16253, Gm16503, Gm16968, Gm17078, Gm17087, Gm17093, Gm17324, Gm17349, Gm17387, Gm17490, Gm17535, Gm17542, Gm17545, Gm17581, Gm17720, Gm19345, Gm20390, Gm20422, Gm20431, Gm20441, Gm20458, Gm20503, Gm20517, Gm20521,
Gm20661, Gm20695, Gm20696, Gm20708, Gm20715, Gm21411, Gm21738, Gm21961, Gm21969, Gm21970, Gm21974, Gm21976, Gm21981, Gm21985, Gm21992, Gm26920, Gm26938, Gm26965, Gm27021, Gm27029, Gm27235, Gm28036, Gm28042, Gm28043, Gm28047,
Gm28051, Gm28305, Gm28372, Gm28374, Gm28778, Gm29394, Gm29427, Gm29609, Gm2a, Gm3625, Gm37988, Gm38392, Gm42688, Gm42878, Gm42906, Gm43552, Gm43720, Gm43738, Gm44503, Gm4791, Gm49342, Gm49486, Gm4952, Gm5084, Gm5089,
Gm5111, Gm5113, Gm5134, Gm5141, Gm5148, Gm525, Gm527, Gm5444, Gm5447, Gm5464, Gm5468, Gm5475, Gm5617, Gm57858, Gm5916, Gm6525, Gm6658, Gm6793, Gm6899, Gm7008, Gm7276, Gm7361, Gm826, Gm8369, Gm973,
Gm9776, Gm9903, Gm9944, Gm9949, Gm9958, Gmcl1, Gmeb1, Gmeb2, Gmfg, Gmip, Gmnc, Gmnn, Gmppa, Gmppb, Gmpr, Gmpr2, Gmps, Gna11, Gna12, Gna13, Gna15, Gnai2, Gnai3, Gnao1, Gnaq,
Gnas, Gnat1, Gnat2, Gnaz, Gnb1, Gnb2, Gnb3, Gnb4, Gne, Gng11, Gng12, Gng13, Gng14, Gng5, Gng7, Gngt2, Gnl2, Gnl3, Gnmt, Gnpat, Gnpda1, Gnpnat1, Gnptab, Gns, Golga1,
Golga2, Golga4, Golga5, Golga7, Golga7b, Golgb1, Golim4, Golm1, Golm2, Golph3, Golph3l, Golt1a, Golt1b, Gon7, Gorab, Gorasp2, Gosr1, Gosr2, Got1, Got1l1, Got2, Gp1ba, Gp5, Gp6, Gp9,
Gpaa1, Gpam, Gpat4, Gpatch1, Gpatch11, Gpatch2, Gpatch2l, Gpatch3, Gpatch4, Gpatch8, Gpbar1, Gpbp1, Gpbp1l1, Gpc1, Gpc2, Gpcpd1, Gpd1, Gpd2, Gper1, Gphn, Gphr, Gpld1, Gpn1, Gpn2, Gpn3,
Gpr107, Gpr108, Gpr12, Gpr137, Gpr141, Gpr146, Gpr153, Gpr155, Gpr156, Gpr157, Gpr15lg, Gpr160, Gpr174, Gpr176, Gpr179, Gpr180, Gpr183, Gpr19, Gpr20, Gpr25, Gpr35, Gpr39, Gpr45, Gpr55, Gpr61,
Gpr65, Gpr68, Gpr75, Gpr83, Gpr85, Gprc5c, Gprc5d, Gprin3, Gps1, Gps2, Gpsm1, Gpsm2, Gpt, Gpt2, Gpx1, Gpx4, Gpx6, Gramd1a, Gramd1b, Gramd1c, Gramd2a, Gramd2b, Gramd4, Grap2, Grb2,
Grb7, Grcc10, Greb1, Greb1l, Grem2, Grhl1, Grhl2, Gria1, Gria2, Gria4, Grik2, Grin1, Grin2c, Grin2d, Grin3a, Grin3b, Grina, Gripap1, Grk2, Grk4, Grk5, Grm2, Grm4, Grm8, Grn,
Grp, Grpel1, Grpel2, Grsf1, Gsap, Gsdma2, Gsdma3, Gsdmc, Gsdme, Gse1, Gsg1, Gsg1l, Gsk3a, Gsk3b, Gskip, Gsn, Gspt1, Gsr, Gstcd, Gstm1, Gstm2, Gstm5, Gstm7, Gsto2, Gstt1,
Gstt3, Gstt4, Gstz1, Gtf2a1, Gtf2a1l, Gtf2a2, Gtf2b, Gtf2e2, Gtf2f1, Gtf2f2, Gtf2h1, Gtf2h3, Gtf2h4, Gtf2h5, Gtf2i, Gtf2ird1, Gtf2ird2, Gtf3a, Gtf3c1, Gtf3c2, Gtf3c3, Gtf3c4, Gtf3c6, Gtpbp1, Gtpbp10,
Gtpbp2, Gtpbp3, Gtpbp6, Gtse1, Guca2a, Gucd1, Gucy1b2, Gucy2e, Guf1, Guk1, Gulo, Gulp1, Gusb, Gxylt1, Gxylt2, Gyg1, Gypa, Gypc, Gys1, Gzf1, Gzme, Gzmk, Gzmm, H13, H1f1,
H1f2, H1f3, H1f4, H1f6, H1f9, H2-Aa, H2-D1, H2-M3, H2-Oa, H2-Q2, H2-T10, H2-T13, H2-T24, H2-T3, H2ab1, H2ac11, H2ac13, H2ac15, H2ac18, H2ac20, H2ac21, H2ac22, H2ac23, H2ac4, H2ac6,
H2ac7, H2ac8, H2aj, H2ax, H2az1, H2az2, H2bc18, H2bc21, H2bc3, H2bc4, H2bc7, H2bc9, H3-3a, H3c1, H3c2, H4c1, H60b, H6pd, Habp4, Hacd1, Hacd2, Hacd3, Hacd4, Hace1, Hadha,
Hadhb, Hagh, Hap1, Harbi1, Hars1, Hars2, Has3, Hat1, Haus1, Haus2, Haus3, Haus4, Haus5, Haus6, Haus8, Havcr2, Hba-x, Hbb-bs, Hbp1, Hbq1b, Hc, Hcar2, Hcfc1, Hcfc2, Hcls1,
Hcn3, Hcrtr1, Hdac1, Hdac10, Hdac11, Hdac4, Hdac5, Hdac6, Hdac7, Hddc2, Hddc3, Hdgf, Hdgfl2, Hdhd2, Hdhd3, Hdlbp, Heatr3, Heatr5b, Heatr6, Heca, Hectd1, Hectd3, Hectd4, Heg1, Hells,
Helq, Helz, Hemgn, Hemk1, Hemk2, Hepacam2, Hephl1, Herc1, Herc2, Herc4, Herpud1, Herpud2, Hes1, Hes6, Hesx1, Hexa, Hexb, Hexim1, Hexim2, Hfe, Hfm1, Hgfac, Hgh1, Hgs, Hgsnat,
Hhat, Hhatl, Hhex, Hhip, Hibadh, Hic1, Hic2, Hid1, Hif1a, Hif1an, Hif3a, Higd1a, Hikeshi, Hilpda, Hinfp, Hint1, Hint2, Hint3, Hip1, Hip1r, Hipk1, Hipk2, Hipk3, Hipk4, Hirip3,
Hist1h2ap, Hivep2, Hjurp, Hk1, Hlcs, Hltf, Hlx, Hmbox1, Hmbs, Hmces, Hmg20a, Hmg20b, Hmga1, Hmga2, Hmgb1, Hmgb3, Hmgb4, Hmgcl, Hmgcll1, Hmgcr, Hmgcs1, Hmgn1, Hmgn2, Hmgxb3, Hmgxb4,
Hmmr, Hmox1, Hmox2, Hmx2, Hmx3, Hnf1b, Hnmt, Hnrnpa0, Hnrnpa1, Hnrnpa2b1, Hnrnpab, Hnrnpc, Hnrnpd, Hnrnpdl, Hnrnpf, Hnrnph1, Hnrnph3, Hnrnpk, Hnrnpl, Hnrnpll, Hnrnpm, Hnrnpr, Hnrnpu, Hnrnpul1, Hnrnpul2,
Homer1, Homer3, Homez, Hook2, Hook3, Hormad1, Hormad2, Hoxa1, Hoxa6, Hoxa7, Hoxb2, Hoxb8, Hoxc11, Hoxc4, Hoxc5, Hoxc6, Hoxc8, Hoxd1, Hoxd10, Hoxd3, Hp1bp3, Hpca, Hpcal4, Hpf1, Hpgd,
Hpn, Hps1, Hps3, Hps4, Hps5, Hps6, Hpse, Hr, Hrc, Hrct1, Hrh1, Hrh2, Hrh3, Hrh4, Hrob, Hs2st1, Hs3st1, Hs6st1, Hs6st3, Hsbp1, Hscb, Hsd11b1, Hsd17b11, Hsd17b12, Hsd17b2,
Hsd17b4, Hsd17b7, Hsd17b8, Hsd3b7, Hsdl1, Hsdl2, Hsf1, Hsf2, Hsf5, Hsp90aa1, Hsp90ab1, Hsp90b1, Hspa12b, Hspa13, Hspa14, Hspa1a, Hspa1l, Hspa4, Hspa5, Hspa8, Hspa9, Hspb2, Hspb6, Hspb9, Hspbp1,
Hspd1, Hspe1, Hsph1, Htatip2, Htr4, Htra2, Htra3, Hus1, Huwe1, Hvcn1, Hyal2, Hyal3, Hycc1, Hycc2, Hyi, Hykk, Hyls1, Hyou1, Hypk, Iah1, Iars1, Iars2, Iba57, Ibtk, Ica1,
Ica1l, Icam1, Icam2, Icam4, Ice1, Ice2, Icmt, Id2, Id3, Ide, Idh1, Idh3a, Idh3b, Idh3g, Idi1, Idnk, Ido1, Ido2, Ier2, Ier3ip1, Ier5, Ier5l, Iffo1, Iffo2, Ifi30,
Ifi47, Ifitm10, Ifitm5, Ifitm7, Ifna11, Ifna9, Ifnar1, Ifnar2, Ifngr1, Ifngr2, Ifnl2, Ifnl3, Ifrd1, Ifrd2, Ift122, Ift140, Ift172, Ift20, Ift25, Ift27, Ift46, Ift52, Ift54, Ift57, Ift70b,
Ift74, Ift80, Ift88, Iftap, Igdcc3, Igf1, Igf2, Igf2bp1, Igf2bp2, Igf2bp3, Igf2r, Igfals, Igfbp2, Igfbp4, Igfbp5, Igha, Ighg1, Ighg2b, Ighj1, Ighj2, Ighj3, Ighmbp2, Ighv1-47, Ighv1-54, Ighv1-67,
Ighv1-69, Ighv1-78, Ighv2-6, Ighv5-9, Ighv6-6, Ighv8-5, Igkc, Igkj1, Igkj2, Igkj3, Igkv1-131, Igkv1-135, Igkv10-95, Igkv14-111, Igkv14-130, Igkv16-104, Igkv17-121, Igkv3-3, Iglj1, Igll1, Iglv1, Igsf1, Igsf10, Igsf21, Igsf3,
Igsf9, Ik, Ikbip, Ikbkb, Ikbke, Ikbkg, Ikzf2, Ikzf4, Ikzf5, Il10, Il10ra, Il10rb, Il11, Il11ra1, Il12rb2, Il15, Il15ra, Il16, Il17re, Il18r1, Il18rap, Il19, Il1b, Il1r1, Il1r2,
Il1rap, Il1rl1, Il20, Il21r, Il2rb, Il31, Il34, Il36a, Il36b, Il4, Il4i1, Il4ra, Il5, Il6, Il6ra, Il6st, Il7, Il7r, Il9r, Ildr1, Ilf2, Ilf3, Ilk, Ilkap, Ilrun,
Immp2l, Immt, Imp3, Imp4, Impa2, Impact, Impdh1, Impdh2, Impg1, Impg2, Inafm2, Inava, Inf2, Ing1, Ing2, Ing3, Ing4, Ing5, Inha, Inhbb, Inhbe, Inhca, Inip, Inka1, Inka2,
Ino80, Ino80b, Ino80c, Ino80d, Ino80e, Inpp1, Inpp4a, Inpp4b, Inpp5a, Inpp5b, Inpp5d, Inpp5e, Inpp5f, Inpp5k, Inppl1, Ins1, Ins2, Insc, Insig1, Insig2, Insm1, Insr, Ints1, Ints11, Ints12,
Ints13, Ints14, Ints2, Ints3, Ints5, Ints6, Ints6l, Ints7, Ints8, Ints9, Intu, Invs, Ip6k1, Ip6k2, Ip6k3, Ipcef1, Ipmk, Ipo11, Ipo13, Ipo4, Ipo7, Ipo8, Ipo9, Ipp, Ippk,
Iqank1, Iqcb1, Iqcc, Iqce, Iqcf3, Iqcg, Iqch, Iqgap1, Iqgap2, Iqgap3, Iqsec1, Irag1, Irag2, Irak1, Irak1bp1, Irak2, Ireb2, Irf1, Irf2bp1, Irf2bp2, Irf2bpl, Irf3, Irf5, Irf6, Irf7,
Irf8, Irf9, Irgc, Irgm2, Irgq, Irs2, Irs3, Irx6, Isca1, Isca2, Iscu, Isg20, Isg20l2, Isl1, Isl2, Islr2, Ism1, Ism2, Isoc2a, Isoc2b, Ist1, Isy1, Isyna1, Itch, Itfg1,
Itfg2, Itga11, Itga2b, Itga3, Itga4, Itga6, Itga8, Itga9, Itgad, Itgal, Itgav, Itgb1, Itgb1bp2, Itgb2, Itgb3, Itgb3bp, Itgb4, Itgb5, Itgb7, Itgb8, Itgbl1, Itih3, Itih4, Itk, Itln1,
Itm2a, Itm2b, Itm2c, Itpkb, Itpkc, Itpr1, Itpr2, Itprip, Itpripl2, Itsn1, Itsn2, Ivd, Ivns1abp, Iws1, Izumo1, Izumo4, Jade1, Jade3, Jag1, Jagn1, Jak1, Jak2, Jak3, Jakmip1, Jakmip3,
Jaml, Jarid2, Jazf1, Jdp2, Jhy, Jmjd1c, Jmjd6, Jmjd7, Jmjd8, Josd1, Josd2, Jph3, Jph4, Jpt1, Jpt2, Jtb, Jun, Junb, Jup, Kalrn, Kank2, Kank3, Kansl1, Kansl2, Kansl3,
Kantr, Kash5, Kat14, Kat2b, Kat5, Kat6a, Kat6b, Kat7, Kat8, Katna1, Katnal2, Katnb1, Katnbl1, Katnip, Kazald1, Kazn, Kbtbd11, Kbtbd12, Kbtbd13, Kbtbd2, Kbtbd3, Kbtbd4, Kbtbd6, Kbtbd7, Kbtbd8,
Kcna10, Kcna3, Kcnab1, Kcnab2, Kcnab3, Kcnc2, Kcnd3, Kcne1, Kcne2, Kcne3, Kcng2, Kcnh1, Kcnh2, Kcnh7, Kcnip1, Kcnip2, Kcnip3, Kcnj13, Kcnj2, Kcnj3, Kcnk12, Kcnk3, Kcnk5, Kcnn1, Kcnn2,
Kcnn3, Kcnq1, Kcnq2, Kcnq3, Kcnt1, Kcnu1, Kcnv1, Kcp, Kctd10, Kctd12, Kctd13, Kctd14, Kctd18, Kctd19, Kctd2, Kctd21, Kctd3, Kctd4, Kctd5, Kctd6, Kctd7, Kctd9, Kdelr2, Kdelr3, Kdg4,
Kdm1a, Kdm1b, Kdm2b, Kdm3a, Kdm3b, Kdm4a, Kdm4b, Kdm4c, Kdm4d, Kdm5a, Kdm5b, Kdm6a, Kdm6b, Kdm7a, Kdm8, Kdsr, Keap1, Kel, Khdc4, Khdrbs1, Khk, Khnyn, Khsrp, Kiaa0100, Kiaa0895,
Kiaa1522, Kidins220, Kif11, Kif12, Kif13a, Kif13b, Kif14, Kif15, Kif16b, Kif17, Kif18b, Kif1a, Kif1b, Kif20a, Kif20b, Kif21b, Kif22, Kif23, Kif24, Kif2a, Kif2c, Kif3a, Kif3b, Kif5b, Kif5c,
Kif6, Kif9, Kifbp, Kifc3, Kifc5b, Kin, Kirrel1, Kirrel2, Kirrel3, Kiss1, Kiss1r, Kit, Kiz, Kl, Klb, Klc1, Klc2, Klc3, Klc4, Klf10, Klf11, Klf13, Klf2, Klf3, Klf4,
Klf7, Klf9, Klhdc1, Klhdc10, Klhdc2, Klhdc3, Klhdc4, Klhdc7a, Klhdc7b, Klhdc8b, Klhdc9, Klhl10, Klhl11, Klhl12, Klhl17, Klhl18, Klhl2, Klhl20, Klhl21, Klhl22, Klhl24, Klhl25, Klhl26, Klhl28, Klhl29,
Klhl32, Klhl35, Klhl36, Klhl6, Klhl8, Klhl9, Klk1, Klk11, Klk13, Klk14, Klk1b4, Klk7, Klk8, Klk9, Klra17, Klra4, Klra5, Klra7, Klrc1, Klrd1, Kmo, Kmt2a, Kmt2b, Kmt2d, Kmt2e,
Kmt5a, Kmt5b, Kmt5c, Kncn, Kndc1, Knl1, Knstrn, Kntc1, Kpna1, Kpna2, Kpna3, Kpna4, Kpna7, Kpnb1, Kptn, Krabd3, Kras, Krcc1, Kremen1, Kri1, Krit1, Krr1, Krt1, Krt13, Krt14,
Krt15, Krt17, Krt23, Krt39, Krt4, Krt71, Krt74, Krt79, Krt84, Krt9, Krtap10-34, Krtap13-23, Krtap15-1, Krtap16-1, Krtap17-1, Krtap28-10, Krtap4-13, Krtap5-5, Krtap6-2, Krtap6-6, Krtap7-1, Krtap9-20, Ksr1, Ksr2, Kti12,
Ktn1, Kxd1, Kyat3, Kynu, L2hgdh, L3hypdh, L3mbtl2, L3mbtl3, Lactb, Lactb2, Lad1, Lage3, Lair1, Lalba, Lamb1, Lamb3, Lamp1, Lamp2, Lamp5, Lamtor1, Lamtor3, Lamtor4, Lamtor5, Lancl1, Lap3,
Laptm4b, Laptm5, Large1, Large2, Larp1, Larp1b, Larp4, Larp4b, Larp6, Larp7, Lars1, Lars2, Las1l, Lasp1, Lat, Lat2, Lats1, Lats2, Lax1, Lbh, Lbhd1, Lbp, Lbr, Lca5, Lce1a1,
Lce1a2, Lce1f, Lck, Lclat1, Lcmt2, Lcn2, Lcn4, Lcor, Lcorl, Lcp1, Lcp2, Lct, Lctl, Ldaf1, Ldb1, Ldha, Ldlr, Ldlrad3, Lect2, Lef1, Lefty1, Lefty2, Leg1, Lekr1, Lemd1,
Lemd2, Lemd3, Leng1, Leng8, Leng9, Leo1, Leprot, Letm1, Letm2, Letmd1, Lfng, Lgals1, Lgals2, Lgals3, Lgals3bp, Lgals4, Lgals8, Lgals9, Lgalslb, Lgi1, Lgi4, Lgmn, Lgr4, Lgr5, Lgr6,
Lhb, Lhfpl2, Lhfpl6, Lhfpl7, Lhpp, Lhx2, Lhx6, Lias, Lifr, Lig1, Lig3, Lig4, Lima1, Limd1, Limd2, Lime1, Limk1, Limk2, Lims1, Lims2, Lin52, Lin54, Lin7b, Lin7c, Lin9,
Lins1, Lipa, Lipc, Lipe, Lipi, Lipt2, Litaf, Lix1, Lix1l, Lkaaear1, Llgl1, Llgl2, Llph, Lman1, Lman2, Lman2l, Lmbr1, Lmbrd1, Lmbrd2, Lmln, Lmna, Lmnb1, Lmnb2, Lmo2, Lmo4,
Lmo7, Lmod2, Lmtk2, Lnpep, Lnpk, Lnx1, Lnx2, Lonp1, Lonp2, Lonrf1, Lonrf3, Loxhd1, Loxl3, Lpar1, Lpar2, Lpar6, Lpcat1, Lpcat2, Lpcat3, Lpcat4, Lpgat1, Lpin1, Lpin2, Lpl, Lpo,
Lpxn, Lratd2, Lrba, Lrch1, Lrch3, Lrch4, Lrcol1, Lrfn1, Lrfn3, Lrfn5, Lrif1, Lrig1, Lrig2, Lrmda, Lrp1, Lrp10, Lrp12, Lrp2, Lrp2bp, Lrp4, Lrp5, Lrp6, Lrp8, Lrpap1, Lrpprc,
Lrr1, Lrrc14, Lrrc18, Lrrc2, Lrrc20, Lrrc23, Lrrc24, Lrrc25, Lrrc27, Lrrc28, Lrrc36, Lrrc37, Lrrc38, Lrrc39, Lrrc3c, Lrrc4, Lrrc40, Lrrc41, Lrrc42, Lrrc45, Lrrc46, Lrrc47, Lrrc49, Lrrc51, Lrrc52,
Lrrc57, Lrrc58, Lrrc59, Lrrc63, Lrrc66, Lrrc7, Lrrc71, Lrrc72, Lrrc74b, Lrrc75a, Lrrc75b, Lrrc8a, Lrrc8b, Lrrc8c, Lrrc8d, Lrrc8e, Lrrcc1, Lrrd1, Lrrfip1, Lrrfip2, Lrriq3, Lrrk1, Lrrn4, Lrsam1, Lrtm2,
Lrwd1, Lsg1, Lsm1, Lsm10, Lsm11, Lsm12, Lsm14a, Lsm14b, Lsm2, Lsm3, Lsm4, Lsm5, Lsm6, Lsm7, Lsm8, Lsmem1, Lsp1, Lsr, Lss, Lst1, Lta4h, Ltb4r1, Ltbp2, Ltbp4, Ltbr,
Ltf, Ltk, LTO1, Ltv1, Luc7l, Luc7l2, Lurap1, Luzp1, Lvrn, Lxn, Ly6e, Ly6g5b, Ly6g6c, Ly6g6d, Ly6g6f, Ly86, Lyar, Lyg1, Lyl1, Lyn, Lypd1, Lypd5, Lypd6, Lypla1, Lypla2,
Lyrm1, Lyrm2, Lyrm4, Lyrm7, Lyrm9, Lyset, Lysmd1, Lysmd3, Lyve1, Lyz2, Lyzl6, Lztfl1, Lztr1, M1ap, M6pr, Mab21l1, Macf1, Macir, Maco1, Macroh2a1, Macroh2a2, Mad1l1, Mad2l1, Mad2l1bp, Mad2l2,
Maea, Maf, Maf1, Mafa, Maff, Mafg, Mafk, Mageb3, Magi2, Magoh, Magt1, Maip1, Mak, Mak16, Mal, Mall, Malsu1, Malt1, Mamdc4, Maml1, Maml3, Mamstr, Man1a, Man1a2, Man1b1,
Man1c1, Man2a1, Man2a2, Man2b2, Man2c1, Manbal, Manea, Manf, Map10, Map1a, Map1b, Map1lc3b, Map1s, Map2, Map2k1, Map2k2, Map2k3, Map2k4, Map2k5, Map2k6, Map2k7, Map3k1, Map3k12, Map3k14, Map3k15,
Map3k2, Map3k20, Map3k21, Map3k4, Map3k5, Map3k7, Map3k7cl, Map3k8, Map3k9, Map4, Map4k2, Map4k4, Map4k5, Map6, Map7d1, Map7d2, Map9, Mapda, Mapk1, Mapk10, Mapk14, Mapk1ip1, Mapk1ip1l, Mapk3, Mapk6,
Mapk8ip3, Mapk9, Mapkap1, Mapkapk2, Mapkapk3, Mapkapk5, Mapkbp1, Mapre1, Mapre2, Marchf1, Marchf10, Marchf2, Marchf3, Marchf5, Marchf7, Marchf8, Marchf9, Marf1, Mark2, Mark3, Mark4, Mars1, Mars2, Marveld1, Marveld2,
Maskbp3, Masp1, Masp2, Mast2, Mast3, Mast4, Mastl, Mat2a, Mat2b, Matk, Matn1, Matr3, Mau2, Mavs, Max, Mbd2, Mbd3, Mbd5, Mbd6, Mbip, Mblac1, Mblac2, Mbnl1, Mboat1, Mboat2,
Mboat7, Mbtd1, Mbtps1, Mc1r, Mcam, Mcat, Mcc, Mccc1, Mccc2, Mcee, Mcf2l, Mcfd2, Mchr1, Mcl1, Mcm2, Mcm3, Mcm3ap, Mcm4, Mcm6, Mcm7, Mcm8, Mcmdc2, Mcoln1, Mcoln2, Mcoln3,
Mcph1, Mcpt1, Mcpt2, Mcpt8, Mcpt9, Mcrip1, Mcrip2, Mctp1, Mcu, Mcur1, Mdc1, Mdfic, Mdga1, Mdga2, Mdh2, Mdk, Mdm2, Mdm4, Mdn1, Mdp1, Me2, Mea1, Meaf6, Meak7, Mecp2,
Mecr, Med1, Med12l, Med13, Med13l, Med15, Med16, Med17, Med18, Med19, Med20, Med21, Med22, Med24, Med25, Med26, Med27, Med28, Med29, Med30, Med31, Med4, Med6, Med7, Med8,
Med9, Medag, Mef2a, Mef2c, Mef2d, Megf11, Megf6, Megf8, Megf9, Mei4, Meig1, Meis1, Meis2, Meis3, Memo1, Men1, Meox1, Mep1a, Mepce, Mepe, Mertk, Mesd, Mesp2, Mest, Metap1,
Metap1d, Metap2, Methig1, Mettl13, Mettl14, Mettl16, Mettl18, Mettl2, Mettl21a, Mettl22, Mettl23, Mettl25, Mettl25b, Mettl26, Mettl27, Mettl28, Mettl5, Mettl6, Mettl8, Mettl9, Mex3a, Mex3b, Mex3c, Mfap1a, Mfap1b,
Mfap3, Mfap3l, Mfap4, Mff, Mfge8, Mfhas1, Mfn1, Mfn2, Mfng, Mfsd1, Mfsd11, Mfsd2b, Mfsd6, Mfsd6l, Mga, Mgarp, Mgat1, Mgat2, Mgat4a, Mgat4b, Mgat4c, Mgat4d, Mgat5, Mgl2, Mgll,
Mgme1, Mgp, Mgrn1, Mgst2, Mgst3, Mia2, Mia3, Mib1, Mical1, Mical2, Micall2, Micos10, Micos13, Micu1, Micu2, Micu3, Mid1ip1, Mideas, Midn, Mief1, Mien1, Mier1, Mier2, Mier3, Miga2,
Miip, Milr1, Mims1, Mindy1, Mindy2, Mindy3, Mindy4b-ps, Mink1, Minpp1, Mios, Miox, Mip, Mipep, Mipol1, Mis12, Mis18a, Mis18bp1, Misfa, Misp, Misp3, Mitd1, Mix23, Mixl1, Mki67, Mkks

Transcription factor: Tal1 (T cell acute lymphocytic leukemia 1)
